Organism: Homo sapiens
Source: miEAA, NPInter precursor

microRNAs (1):
- hsa-mir-6838

microRNA set: NONHSAG026032
